Organism: Arabidopsis thaliana
Source: Gene Ontology annotations
Aspect: biological process
Evidence codes: IGI genetic interaction

Genes annotated directly (2):
- AT3G13740 (Ribonuclease III family protein): acts upstream of or within, IGI with AT1G55140 PMID:25724636
- AT1G55140 (Ribonuclease III family protein): acts upstream of or within, IGI with AT3G13740 PMID:25724636

GO term: maturation of 4.5S rRNA
Any process involved in the maturation of a precursor 4.5S ribosomal RNA (rRNA) molecule into a mature 4.5S rRNA molecule.
Identifier: GO:0000476
Parent terms: is a rRNA processing
